# HOXA3 (homeobox A3)

Organism: Homo sapiens
Source: ChEA3 tissue library, retina
Content: genes co-expressed with the factor in samples of this tissue

Co-expressed genes (300):
HOXA2, HOXC8, HOXC6, SKAP2, TPBG, HOXB6, RPL36P2, HOXB3, PMAIP1, FOXL1, IKBKGP1, CTD-2666L21.2, HES7, TMEM200B, EFHD2, TXN, BLID, TK1, SHMT2, PTGDR2, CDC20, SNRPB, CENPN, PTX3, HOXB4,
BIRC5, AP1S1, AURKA, TREX2, PTTG1, FOXF2, H2AZP1, RPS19P3, AC091492.2, EBNA1BP2, KRT8P14, AC010522.1, HNRNPA1P35, RPL3P1, LPAR1, NUP37, ARPC5L, RECQL, TRIP13, KRT8P33, KRT8P42, RPL13P12, HOXA5, SERPINH1P1, CARD11,
PLK1, CTB-75G16.1, CTD-2116N17.1, KRT8P3, RP11-134G8.6, KRT8P9, KRT8P13, AKR1B1P2, GRK6, KRT18P18, RAN, DCUN1D5, RAP1B, TXNRD1, CLIC1, RPL7P46, KRT8P31, TWIST1, HMMR, RP11-383G10.3, IER5, RPL7AP34, NKX2-1, GAPDHP61, RP11-392P7.1,
TNIP2, RP11-324J13.1, IPO8P1, KRT8P5, RPL12P44, CDH13, TUBBP2, ARPC1B, RPS2P4, RPL17P33, RP11-691N7.6, EIF4BP3, CCNB1, KMT5AP1, EIF5AL1, RP11-140L24.4, KRT18P9, CTA-351J1.1, KRT8P7, RP11-122G18.7, ATF1, AC090498.1, SPINDOC, TPD52L2, MRPS34,
FADD, HOXA7, RP4-583P15.15, RPL17P26, RPSAP52, RPL12P33, MSNP1, RPL7AP8, TWF1, PSME2, RCN1P1, MRPL11, KRT8P24, BOLA2, RP5-878I13.1, RPS2P35, RPSAP55, RPL3P9, KRT18P1, PWP2, CKS1B, EEF1A1P30, KRT8P1, RPL29P12, RP11-183G22.1,
PRMT3, RPS2P2, TIMM8A, RPL7P26, RPSAP76, RP11-627K11.1, RP11-111F16.2, CD59, CCDC74BP1, RPL22L1, RPL10AP1, H2AX, POC1A, TUBA1C, CDKN2A, EMC8, RP11-824M15.3, HOXB5, ALYREF, RP11-133K1.1, EEF1A1P4, HNRNPA1P50, KRT8P8, EVA1B, KRT8P20,
MED10, RPL7P19, RP11-564A8.4, KRT18P14, RPS2P6, RPSAP46, G0S2, RP11-219G10.1, HNRNPA1P63, KRT8P35, C19orf48P, ACTBP2, CTC-484M2.1, YBX1P6, EIF4BP6, RPL12P19, RPSAP29, TOR1A, RP11-74C1.2, FHP1, RPS2P48, GSTO1, HSPA8P16, HMGN2P4, CKS2,
AC004692.5, CCNB2, RP11-475C16.1, NOP2, RP11-397E7.1, RP11-296A18.5, AP000281.1, CDCA5, CDK7, KRT18P3, RPL3P5, RPL7AP38, PGAM1P5, KRT8P41, NPM1P12, KRT18P52, GAPDHP68, KRT8P36, E2F4, TREH, CTA-215D11.4, KRT18P8, HSPA8P1, BZW1, RP11-459A10.1,
RPSAP61, RP11-364L4.1, RPS10P5, RP11-572F4.1, KRT8P45, KRT8P43, TWIST2, RP11-330L19.2, KRT8P17, KRT18P11, YARS2, HNRNPCP2, HNRNPA1P52, RPL35P1, RP11-730G20.2, RP11-159H3.1, RP11-372E1.1, PROCR, LDHAP4, RPL19P21, RP11-193H5.2, DTYMK, NIP7, PA2G4P2, CCNQ,
HNRNPA1P11, EEF1A1P19, RPL5P5, HNRNPKP4, KRT8P49, RPSAP8, RPS11P5, KRT18P36, AC139143.2, RPL10P1, RP1-140J1.4, KRT8P32, PSAT1P1, AC073610.5, RPL15P18, EEF1A1P29, RP11-83J16.1, RPL13AP6, AC073072.7, LDHAP7, REXO2, RPSAP45, RPL13P2, RPL13AP3, WNK4,
RP11-553P9.1, HNRNPA1P7, KRT18P16, GAPDHP38, GTF2H3, HOXA6, RPL7AP30, MRPL51, RP11-129B9.1, RPL5P3, LDHBP2, EIF4A1P9, NOP16, RP11-516A11.1, TUBAP2, RP11-570G20.1, BANF1P3, CSTF2, AC005480.1, CTNNA1P1, RPS4XP8, EEF1A1P25, FCGR2A, RPS3AP43, FTH1P21,
EIF4BP2, RPL5P34, PSME2P2, RPSAP12, RP11-462L8.2, PKMP5, RPL3P7, EEF1GP5, NACA2, RPS2P46, RPSAP49, RP11-170M17.2, GAPDHP64, KRT8P11, KRT18P38, RPL36A-HNRNPH2, HNRNPA1P60, RP11-447H19.1, PDF, PLOD3, PPIAP6, RPL10AP6, UBE2SP2, KRT18P65, RP11-69L16.5
